Organism: Homo sapiens
Source: ChEA3 tissue library, hematopoietic
Content: genes co-expressed with the factor in samples of this tissue

Co-expressed genes (300):
FOSL2 MYADM MIDN ZC3H12A ZFP36 PIM3 NR4A3 TNFAIP3 PER1 BCL3 PFKFB3 ELF4 CSRNP1 IFFO2 CDKN1A PTP4A1 STX11 MCL1 JUNB MEF2D PPP1R15A KDM6B CH507-42P11.8 FBRS PTGER4
SGK1 ATP6V0C ATF3 GADD45B ASTL NR4A2 GAL3ST2 FOSB KLF6 NR4A1 IER2 PLK3 CHMP4B MAPKAPK2 NCOR2 PLEKHM2 LMNA GPR183 FMNL1 RARA METRNL TAMALIN NFKBIA ARL8A SOCS3
GABARAPL1 PDCD1 IL1RN CSNK1D AHR AC013444.1 PHLDA1 RIN3 VIM KLF2 RELA RALGDS PRMT2IP FURIN POM121 BCL6 SERTAD2 EFHD2 ATXN2L TRAF4 WDR45B BTG1 NEU4 TP53INP2 KDM2A
PPTC7 RGCC NFIL3 SNAI1 JUND RAB5C SRRM2 UBALD2 GRINA SMAD7 TIPARP POM121C ARL4C CLASRP RNF19B PNPLA2 BRD2 SKI RELT IL10RA ERF OR5B21 TPM3 BTG2 MT-ND4L
ANXA1 RRAD GNA15 SPI1 PTGS2 MAP7D1 ZYX AREG CD83 SYN1 RTP5 ADGRE5 NPEPL1 TPP1 SRSF5 NLRP3 ETS2 ATXN1L EIF1 RNF166 JUN TRIB1 SF1 TMEM259 PPAN-P2RY11
RAB35 NDRG1 KLF4 MAFG MXD1 H1-10 UPP1 PHF1 CRTC2 REXO1 HBEGF UBALD1 RAPGEF1 PDE4B MTCO1P2 SRCAP IER3 VAMP2 MBD6 PIK3R1 LAPTM5 APOBR LENG8 KLF13 RAB7A
ACVR1B INPPL1 CCNL1 S100A10 IRS2 TICAM1 EHD1 CSGALNACT2 ABHD17A CIC KLHL15 TGOLN2 SPATA2L CEBPB NFKBIZ UBAP1 UBC ADAM8 HNRNPUL1 GNA13 SLC2A3 DUSP1 IRF2BP2 TGFB1 EIF4H
HLA-B MAPK8IP3 PLAUR TLE3 AKAP13 MAPK7 CYTH1 ATN1 NFKB2 CAPNS1 HLA-A SQSTM1 APLP2 PPP1R15B MSN IER5 RELB EMP3 EMD DLG4 ARID5A SSH3 ANAPC2 CXCL8 CHPF2
REL FRAT1 RAB11FIP1 PXN PBX2 POLR2A DUSP8 MARK2 TNFRSF10B HDAC10 TPT1 KMT2D CBX4 ARHGDIA CTSZ OTUD1 ATP2A2 HLA-C KLF10 PELI1 PRNP GAS7 SLC6A6 THEMIS2 FEM1C
AKIRIN1 MAN2B1 GNAI2 SBNO2 NAB2 CARD19 UBQLN1 B3GNT5 PLEKHO2 ATP2B1 CTSD PPDPF CXCR4 PATL1 PRR14 AKAP17A ARHGAP33 CHD3 ITM2B MYO9B ACADVL AHNAK CD44 LRCH4 GRN
SLC75A1 CHMP1B ZMIZ2 ZFP36L1 NINJ1 EWSR1 MYO15B IL1A AKIRIN2 DDX3X EMP1 SIRPA ITPRID2 RP11-1212A22.1 LUZP1 TNIP1 ZNF316 STAC3 MAP3K8 SLC38A12 ARHGEF1 DCAF15 TSC22D3 FGFRL1 TNFSF9
ARRB2 CMIP EGR3 CORO7 WAS PKD1P1 THBD CLCN7 RP5-859I17.3 GZF1 MID1IP1 FBXL14 IDS RILPL2 HIPK1 GMIP SLC25A25 KLF16 MAFB RP11-274B21.4 TBC1D9B PRAM1 EGR2 GRK2 PREX1

Transcription factor: BHLHE40 (basic helix-loop-helix family member e40)
